# Regulation of TP53 Activity through Phosphorylation

Organism: Rattus norvegicus
Source: Reactome, Enrichment Map gene sets
Note: members projected from human orthologs

Genes (87):
- Csnk2b (casein kinase 2 beta)
- Prkag2 (protein kinase AMP-activated non-catalytic subunit gamma 2)
- Ubb (ubiquitin B)
- Rhno1 (RAD9-HUS1-RAD1 interacting nuclear orphan 1)
- Noc2l (NOC2-like nucleolar associated transcriptional repressor)
- Chek1 (checkpoint kinase 1)
- Chek2 (checkpoint kinase 2)
- Taf7 (TATA-box binding protein associated factor 7)
- Ccna2 (cyclin A2)
- Csnk2a2 (casein kinase 2 alpha 2)
- Taf4b (TATA-box binding protein associated factor 4b)
- Tp53rkb (tumor protein p53 regulating kinase B)
- Csnk2a1 (casein kinase 2 alpha 1)
- Mapk11 (mitogen-activated protein kinase 11)
- Topbp1 (DNA topoisomerase II binding protein 1)
- Blm (BLM RecQ like helicase)
- Plk3 (polo-like kinase 3)
- Tpx2 (TPX2, microtubule nucleation factor)
- Taf11 (TATA-box binding protein associated factor 11)
- Rfc4 (replication factor C subunit 4)
- Rad50 (RAD50 double strand break repair protein)
- Taf4 (TATA-box binding protein associated factor 4)
- Cdk5 (cyclin-dependent kinase 5)
- Nuak1 (NUAK family kinase 1)
- Prkag3 (protein kinase AMP-activated non-catalytic subunit gamma 3)
- Rpa1 (replication protein A1)
- Exo1 (exonuclease 1)
- Taf13 (TATA-box binding protein associated factor 13)
- Atrip (ATR interacting protein)
- Ccna1 (cyclin A1)
- Tp53 (tumor protein p53)
- Prkab2 (protein kinase AMP-activated non-catalytic subunit beta 2)
- Prkab1 (protein kinase AMP-activated non-catalytic subunit beta 1)
- Rad1 (RAD1 checkpoint DNA exonuclease)
- Cdk2 (cyclin dependent kinase 2)
- Bard1 (BRCA1 associated RING domain 1)
- Tp53rka (Tp53 tumor protein p53 regulating kinase A)
- Kat5 (lysine acetyltransferase 5)
- Rmi1 (RecQ mediated genome instability 1)
- Rfc3 (replication factor C subunit 3)
- Taf9 (TATA-box binding protein associated factor 9)
- Rpa2 (replication protein A2)
- Taf7l-ps1 (TAF7-like RNA polymerase II, TATA box binding protein (TBP)-associated factor, pseudogene 1)
- Rad9a (RAD9 checkpoint clamp component A)
- Ubc (ubiquitin C)
- Cdk5r1 (cyclin-dependent kinase 5 regulatory subunit 1)
- Rfc2 (replication factor C subunit 2)
- Prkag1 (protein kinase AMP-activated non-catalytic subunit gamma 1)
- Brca1 (BRCA1, DNA repair associated)
- Stk11 (serine/threonine kinase 11)
- Taf15 (TATA-box binding protein associated factor 15)
- Top3a (DNA topoisomerase III alpha)
- Rad17 (RAD17 checkpoint clamp loader component)
- Taf2 (TATA-box binding protein associated factor 2)
- Mapkapk5 (MAPK activated protein kinase 5)
- Aurkb (aurora kinase B)
- Atm (ATM serine/threonine kinase)
- Atr (ATR checkpoint kinase)
- Mdm2 (MDM2 proto-oncogene)
- Mre11 (MRE11 double strand break repair nuclease)
- Supt16h (SPT16 homolog, facilitates chromatin remodeling subunit)
- Taf12 (TATA-box binding protein associated factor 12)
- Rmi2 (RecQ mediated genome instability 2)
- Dna2 (DNA replication helicase/nuclease 2)
- Rad9b (RAD9 checkpoint clamp component B)
- Mapk14 (mitogen activated protein kinase 14)
- Brip1 (BRCA1 interacting DNA helicase 1)
- Ssrp1 (structure specific recognition protein 1)
- Taf10 (TATA-box binding protein associated factor 10)
- Aurka (aurora kinase A)
- Rfc5 (replication factor C subunit 5)
- Ubbl1 (ubiquitin B like 1)
- Rbbp8 (RB binding protein 8, endonuclease)
- Wrn (WRN RecQ like helicase)
- Mdm4 (MDM4 regulator of p53)
- Tbp (TATA box binding protein)
- Taf1 (TATA-box binding protein associated factor 1)
- Taf9b (TATA-box binding protein associated factor 9b)
- Taf5 (TATA-box binding protein associated factor 5)
- Nbn (nibrin)
- Rpa3 (replication protein A3)
- Hipk1 (homeodomain interacting protein kinase 1)
- Dyrk2 (dual specificity tyrosine phosphorylation regulated kinase 2)
- Prkaa1 (protein kinase AMP-activated catalytic subunit alpha 1)
- Rps27a (ribosomal protein S27a)
- Hus1 (HUS1 checkpoint clamp component)
- Taf6 (TATA-box binding protein associated factor 6)

Identifier: 10183759
